Organism: Homo sapiens
Source: Harmonizome dataset GeneRIF Biological Term Annotations
Set type: biological term
Association: gene-biological term associations from literature-supported statements describing functions of genes
Measurement: association by literature curation

Genes (9):
ADAMTS13, CAV1, CD163, F10, IGHE, PLAT, PLG, SERPINB2, TFPI

Gene list: cellbound
The external part of the cell wall and/or plasma membrane. (Gene Ontology, GO_0009986)
